LYL1-20887958-HPC-7-MOUSE
Mus musculus (genes given as human orthologs), Harmonizome dataset ChEA Transcription Factor Binding Site Profiles

Study: PMID:20887958
Set type: transcription factor binding site profile
Association: gene-transcription factor binding site profile associations from low-throughput or high-throughput transcription factor functional studies
Measurement: association by data aggregation

Genes (689):
MOB1B, OPTC, NMNAT2, BPGM, SLC18A2, COMMD7, MIXL1, ABHD15, CWC25, TMEM9, ABCC1, FANCC, ATP6V0A2, HOMER3, EFNB2, ALPK3, GPATCH8, CHAC1, ACACB, BNIP5, DLK1, PHETA2, SLC26A9, HJURP, E2F2,
SGF29, GPR132, GFOD1, RRP8, SAP130, KCNC1, CENPN, BDKRB1, SOAT2, NINJ1, CMAS, MFHAS1, SLC26A5, UGGT1, MAPK14, FHL3, PAN3, KCNJ5, DTWD1, PSMD4, GEM, PIGN, VPS52, IZUMO1, CYREN,
ABCG5, PKD2L2, HEMGN, DTX1, ACKR2, PRSS12, EZH1, EIF1B, XCR1, SIK3, STUM, CENPU, NOS3, C1QTNF1, DENND2C, RASSF8, KMO, TAP2, BKGD, RBFA, PGAP4, DYRK3, PPP6R1, OR4E2, HLA-DQA1,
STARD10, PRKRIP1, HACE1, ACOD1, ABI3, GGCT, GRK1, CLEC4G, FAIM2, ATP10A, ENDOD1, FAHD1, MED29, STAT4, LIPC, CARD14, ATP2A3, ATP13A2, VDAC2, CDK15, ETV3, ST3GAL2, GAREM2, PCDHGC4, CCP110,
UBTD2, MICOS10, ITM2C, RABAC1, MIR491, GNL2, DHRS4, TLCD4, SDCCAG8, NIPAL3, PEX19, CTSF, PPCDC, SLC41A3, VPS50, ZNF22, SCGN, TLR5, EML1, VAMP8, TRMT6, ELMO1, VOPP1, CRYBA4, PIGC,
AFF4, ADAM18, MMD, TLL1, APOBEC2, GTF2E2, CAPN8, COLQ, DLGAP1, NCAM1, KIAA0232, CIMIP1, ACSBG2, FCER2, NEK2, DHRS3, PIGP, TGM5, COG3, TXNIP, TNIP3, ICAM2, IFI16, GMEB1, MYO18B,
MPHOSPH9, ARRB1, ZFP36L2, PALM, PDGFRB, PDE8B, IGSF8, ERAP1, ZRSR2P1, RAB4A, RSBN1L, SGIP1, SIGLEC5, FUCA1, HS6ST3, SLC35B4, PADI1, IQCF5, SERPIND1, ITLN1, COL5A1, SERGEF, LYRM9, ADPRHL1, TRIM24,
COMMD9, TLE3, HPS5, GGT1, SETD4, CHD9, IP6K3, LEFTY2, PROCR, UROS, POLR2E, IFNGR2, UBA7, E2F8, MLLT1, PDE10A, CEP20, GRHL2, PIGZ, ICA1, SLC26A11, ZYX, XKR7, CUTA, AP3B1,
SLC16A14, OR6K2, DDX41, FBXL2, ZFP3, SLC29A4, ASIP, CD34, NEURL3, ALDH16A1, ST8SIA1, DOCK10, CCND3, NEU1, C1orf21, BMP8A, FNBP1, CCDC12, S1PR2, CXXC5, SYNC, CREB3, DNAJC28, GARIN4, SCARB2,
SLC26A8, IRAK3, PPP1R18, SSH1, ZDHHC2, MRPS31, DCTN6, PXYLP1, NAAA, ZNRF4, SNHG10, CNR2, KATNBL1, TSPYL3, TOX2, CERS6, HGFAC, EFCC1, CD28, MYLK4, KCNK2, GUCY2C, SUGP2, KRTCAP2, CABCOCO1,
IL9R, DCPS, AIRN, LSMEM1, SAP25, CLEC4E, DRC10, PTGER3, BCL2L1, RELT, SS18L2, ZNF592, PKD2, PAFAH2, MGAT1, RABEP2, ATAD5, CREBBP, TPD52L1, CRYAA, LYL1, TNFRSF11B, CCK, AKAIN1, RAB38,
RNF180, NR1H4, NYNRIN, NFKBIE, EPHA1, SPTBN2, TMEM237, UBXN2B, KAT5, GRIK1, HEXIM2, ASIC4, NUPR1, KCNG1, TAAR1, TESPA1, BIVM, CHRNA4, OR5AU1, MCM3, TELO2, TUBA8, POMGNT2, YBX2, STX1A,
DNAJC11, FBLN1, BTC, NAXD, CCDC9, SPTSSA, PLA2G1B, MAPK4, AXL, SLAIN2, MN1, ARHGAP15, ADAMTS5, IL1R1, MSH2, PPIF, BANP, CCL7, TBC1D9B, INTS1, FBXW4, DUSP2, ENTREP3, OR51B6, TPM4,
PPP1R12B, TMEM63A, MBD3L2, ZC3H7A, NAGLU, ZCCHC4, TPM1, PLA2G4F, VWA5B1, GASK1A, ANXA9, SLC17A2, ASCL2, GIMAP6, ITGB3, PRIM1, GNAS, EPHB2, P2RX7, DIAPH3, TRAPPC1, SPCS3, PIGL, SLC36A2, TREM2,
TMEM212, ASB17, PTP4A3, ANKRD27, STAT6, GLYAT, TWF2, PHACTR3, STX7, SLC9A2, ANKRD13D, KRT80, PRDX3, DNTT, DEFB128, ANAPC16, MROH2A, PXT1, PTTG1IP, RNF130, ATF2, RIPOR1, DCAF4, MTMR14, SRM,
ZAP70, TBC1D1, PKNOX1, TOGARAM2, PSMA1, TTLL11, INSYN2B, TMPRSS7, SGCB, SPTA1, CEP68, IRGQ, PTS, TBX21, EGR1, SERPINB2, TNS4, ENPP5, PDLIM2, MOB3A, SOX5, LAT, UBXN11, HHEX, TMEM119,
ABCB9, BTG2, KPNA1, PF4, C3AR1, TSG101, MCPH1, CREB3L2, CDR2L, IL17RA, NYAP2, BRINP1, TMSB4X, DCP2, PDZK1IP1, KRT18, UBE3B, IFNAR2, RHAG, PROKR1, ABCG4, TPST2, TNFRSF17, TSPAN32, COX19,
TMOD2, BTBD16, SAPCD1, NSMCE1, DTX2, PUS7L, PRNP, LRRC72, STAT3, CD3G, NT5C2, TMEM88, SASH3, PADI3, NRGN, RASSF6, PALLD, PDE2A, GNAQ, NMNAT3, GRAP2, CEBPA, AIP, PRR18, DOHH,
CLEC6A, CCR10, HDGF, KCNJ2, GP1BA, FADS1, SATB1, B3GNT2, LRRC4B, SLC32A1, PPP1R9B, AGPAT5, PPP2R3A, CPNE5, SRP68, F2RL2, CARS2, CD84, CCR2, FAM117A, RGS1, VIT, PICALM, LAPTM5, RNASEH2C,
AGPS, OR52D1, ELK4, F7, ADGRG1, CTSD, CD244, EAF1, AP2M1, SMCR8, LAMA4, TCIM, GNA11, GPR161, SLC35F3, ENTHD1, RBP2, SRI, OBSCN, ITGA5, FFAR2, CHI3L1, NFKBIL1, LST1, PISD,
ST7, PHLDA3, MIR449C, P2RY14, PRKAG2, ANKRD13A, TWSG1, WBP2, UPP1, SH3BGR, RNF166, GBP6, PDCL3, RPS6KA2, ANKZF1, AARS2, PDE4D, PPP2R5A, PHLDA1, MSH6, MIR802, MAP4K2, CX3CR1, GCHFR, ARHGDIB,
TARS3, CREG1, SLC24A1, AKAP5, MRPS12, STK25, HTR2A, RAMP1, CLEC1A, KLHL22, TMCC3, HNRNPH3, GCNT2, TRMT44, LTC4S, TMEM236, GPR174, PSMD7, CILK1, MTCP1, SMG9, NOTCH4, ATOSB, DSTYK, TGFB1,
DEPDC1B, IRF2BP2, ESRRB, CLDN10, RBL2, AP5Z1, RFC2, NCOA4, TFEB, SERPINB12, SCMH1, LPP, ZDHHC4, PLEKHA4, TMEM135, SNAP47, FADS2, CFAP45, UQCR10, ODF4, CEBPE, TMEM233, LY6G6F, ARL11, GIGYF2,
CLEC4D, UGT1A5, PPA2, ZFP1, CABP1, B9D2, SEC22C, PRIM2, TBXT, ALDH1L1, CCDC182, SEC16B, AUNIP, CD40, CD48, RAD51C, PMPCB, TREML2, LRRC8C, F11R, MPO, TREML1, RAP1GAP2, EGFL7, ERMN,
ZFAT, CREG2, SHROOM3, CDCP2, TBC1D30, SEMA4F, GPR108, POPDC2, SLC10A5, CARS1, PIP5K1A, TMPRSS9, SUN2, SAMTOR, LRRC25, CDKN2D, SPACA3, ZFPM1, BRCA1, ATP2B4, JAK1, MSRB3, KCNJ15, PGAM1, ZDBF2,
SLC4A8, GTF2IRD2, PRSS42P, SLC22A3, SCN11A, CCL3, HLX, KCTD10, TDRP, MIR149, DCAF6, BIN3, REV1, ADAM23, AUH, FAM91A1, PRRX1, TMEM150B, FNBP1L, TEX9, RASAL1, RHCG, TNNT1, PDCD1LG2, PI16,
SMIM5, S1PR1, MED10, NALF1, UBXN2A, HAVCR2, TAF5L, CRYGN, ARHGAP28, DSP, SERPINB10, CLDN7, TTC1, C1QA, SELP, ORMDL3, RPP25, SEPHS2, SWSAP1, HIGD2A, CDHR4, TREML4, CHEK2, RNF220, USP40,
DRC7, UBOX5, IZUMO4, F2RL3, RSPH6A, ZBTB7B, ARL9, SCYL2, CYB5R1, CUEDC1, ALKBH2, SOCS5, EGLN3, FILIP1
